Gene list: PMC7115095-12974 2020 1774 MOESM10 ESM.xlsx-STEM Up M-Gene Name
Species: Homo sapiens
Database: Enrichr library Rummagene signatures
Study: PMC7115095
Set type: gene sets mined from supplementary tables of open-access papers
Resource: https://rummagene.com/

Labelled up (97):
AFDN, FBXW4, PLK3, ZCWPW1, SFXN4, CLEC7A, PTCHD1, MAGEH1, PIAS1, ADGRG5, CASP4, ARFRP1, CCNY, MYMK, NAPRT, TGIF1, GNB4, GDF15, WDR46, ACD, BBC3, RP9, UBE2J1, GSAP, SLC36A2,
FRRS1, NFIX, GPT, WSCD1, BATF, PCBP3, HCAR3, GCNT2, FOS, ARL5C, MLPH, TAGLN2, TNFSF8, RTF1, BCL3, DNPH1, CASP5, POMC, CLK1, SOX4, ILDR2, SURF2, SMC2, CDKN1A, NCKIPSD,
DXO, TSPAN17, CD22, RALBP1, MEAF6, CLK4, SMS, HCAR2, USF2, TEX30, TNFAIP2, ADSS1, CHEK2, CLN3, MAP2K5, PIGQ, MCOLN1, CKAP2L, KCNA3, NFKBIZ, RGS14, CSRNP1, CEP43, HPCAL1, STXBP2,
DNAJC25-GNG10, EIF4A2, REEP4, NAALAD2, USP3, DNAJC25, CASTOR1, CTU2, SRSF7, ARL11, MCL1, KRT10, STX5, RABGGTA, DUSP1, BRD3, ARHGEF39, RPAIN, RASSF3, SLC25A38, NUAK2, TNFRSF12A
